Organism: Homo sapiens
Source: Harmonizome dataset GeneRIF Biological Term Annotations
Set type: biological term
Association: gene-biological term associations from literature-supported statements describing functions of genes
Measurement: association by literature curation

Genes (13):
- CASP8AP2 (caspase 8 associated protein 2)
- CDK9 (cyclin dependent kinase 9)
- CDKN1A (cyclin dependent kinase inhibitor 1A)
- H2AX (H2A.X variant histone)
- KDM1A (lysine demethylase 1A)
- MRE11 (MRE11 double strand break repair nuclease)
- NBN (nibrin)
- NF1 (neurofibromin 1)
- NPAT (nuclear protein, coactivator of histone transcription)
- PARP1 (poly(ADP-ribose) polymerase 1)
- RAD50 (RAD50 double strand break repair protein)
- SLBP (stem-loop histone mRNA binding protein)
- TOP2A (DNA topoisomerase II alpha)

Set: replicationdependent
